Organism: Schizosaccharomyces pombe
Source: PomBase single-locus phenotype annotations

Genes whose perturbation gives this phenotype (3):
- bub1 (protein kinase Bub1): bub1-KD (amino_acid_mutation, Not assayed or wild type, cell growth assay) PMID:22281223
- spc7 (outer kinetochore KNL network protein, KNL-1 family member, blinkin, Spc7): spc7-S4D,S9D (amino_acid_mutation, Not assayed or wild type, cell growth assay) PMID:21712547; spc7-S4A,S9A (amino_acid_mutation, Not assayed or wild type, cell growth assay) PMID:21712547; spc7-S28A (amino_acid_mutation, Not assayed or wild type, cell growth assay) PMID:21712547; 1 more
- mad3 (mitotic spindle checkpoint protein Mad3): mad3-S289A (amino_acid_mutation, Not assayed or wild type, cell growth assay) PMID:26882497; mad3-18A (amino_acid_mutation, Not assayed or wild type, cell growth assay) PMID:26882497; mad3-C9A (amino_acid_mutation, Not assayed or wild type, cell growth assay) PMID:26882497

Phenotype: normal growth on benomyl
A phenotype in which vegetative cell population growth is normal (i.e. indistinguishable from wild type) in a medium containing benomyl.
Identifier: FYPO:0001687
Synonyms: normal cell population growth in presence of benomyl; normal cell population growth on benomyl; normal cell population growth on methyl benzimidazole-2-yl-carbamate; normal growth on methyl [1-(butylcarbamoyl)-1H-benzimidazol-2-yl]carbamate; normal vegetative cell population growth on benomyl
Parent terms: is a normal vegetative cell population growth
